congenital myasthenic syndrome 3B
Rattus norvegicus, Alliance of Genome Resources disease annotations

A congenital myasthenic syndrome characterized by autosomal recessive inheritance of postsynaptic neuromuscular junction defects resulting in rapid decay in endplate current and a failure to reach the threshold for depolarization and early onset progressive muscular weakness that has material basis in homozygous or compound heterozygous mutation in the CHRND gene on chromosome 2q37.

Identifier: DOID:0110665
Synonyms: CMS3B; congenital myasthenic syndrome 3B, fast-channel
Parent terms: is a autosomal recessive disease; is a congenital myasthenic syndrome; is a Congenital Myasthenic Syndrome, Fast-Channel
Evidence codes: IEA electronic annotation

Associated genes (1):
- Chrnd (cholinergic receptor nicotinic delta subunit): implicated via orthology, IEA based on CHRND (Hsa)
